acid phosphatase activity
Dictyostelium discoideum, Gene Ontology annotations

Catalysis of the reaction: an orthophosphoric monoester + H2O = an alcohol + phosphate, with an acid pH optimum.

Identifier: GO:0003993
Parent terms: is a phosphatase activity
Aspect: molecular function
Evidence codes: IBA biological aspect of ancestor; IDA direct assay; IEA electronic annotation; ISS sequence or structural similarity

Genes annotated directly (1):
- acp1 (acid phosphatase 1): enables, IEA; ISS

Genes annotated directly: enables, IEA; IBA (5):
- DDB_G0268222 (hypothetical protein)
- DDB_G0268680 (hypothetical protein)
- DDB_G0272841 (hypothetical protein)
- DDB_G0272965 (hypothetical protein)
- DDB_G0281473 (hypothetical protein)

Genes annotated directly: enables, IEA (6):
DDB_G0282559 DDB_G0281861 DDB_G0284753 DDB_G0285351 DDB_G0284755 DDB_G0293460

Shown not to apply (1):
- cf60 (component of the counting factor complex): enables, IDA PMID:16963635
